Blood-neutrophil
Homo sapiens, Enrichr library Tabula Sapiens

Set type: marker genes of a cell type
Resource: https://tabula-sapiens-portal.ds.czbiohub.org/

Genes (100):
TAGLN2 FTL DEFA3 CD55 FPR1 HLA-B H3-3A CFLAR SPI1 RIPOR2 SERPINA1 MT-CO1 IQGAP1 MYL6 TSPO CYBA OAZ1 ARPC2 SLC25A37 H3-3B MT-ND2 S100A8 GAPDH IFITM2 CST7
S100A9 ARPC3 SRGN YPEL3 SDCBP ARHGDIB ANP32A SH3BGRL3 MYL12A FOS EVI2B RNF149 EIF1 S100A6 CSF3R ITM2B GCA MNDA NAMPT ATP5F1E FCER1G S100P PNRC1 VNN2 IL1R2
IFITM3 VSIR HLA-E FYB1 LSP1 HLA-A HLA-C VIM S100A12 NIBAN1 ACSL1 NFKBIA B2M PROK2 S100A4 MT-CO3 PTPRC TMSB4X MT-ND3 CEBPD PFN1 MT-ND4 TALDO1 MMP9 SOD2
MT-ND1 LAPTM5 LITAF SLC11A1 SORL1 TXNIP KLF6 RGS2 CD177 TPT1 S100A11 ALOX5AP BASP1 SLC2A3 GMFG MT-CO2 IFITM1 TYROBP G0S2 CEBPB FTH1 ACTG1 SELL BCL2A1 ALPL
